Organism: Mus musculus
Source: TransmiR v3, ChIP-seq

Level 1: binding at a predicted promoter (3):
mmu-mir-101c, mmu-mir-5119, mmu-mir-6236

Level 2: binding at a promoter supported by high-throughput data (5):
mmu-let-7f-2 mmu-mir-3113 mmu-mir-5133 mmu-mir-7237 mmu-mir-98

Transcription factor: Tbx20 (T-box 20)
